# queuosine nucleosidase activity

Organism: Aspergillus nidulans FGSC A4
Source: Gene Ontology annotations
Aspect: molecular function
Evidence codes: IEA electronic annotation

Catalysis of the reaction: queuosine 5'-phosphate + H2O = queuine + D-ribose 5-phosphate.

Genes annotated directly (1):
- ANIA_02451 (queuosine 5'-phosphate N-glycosylase/hydrolase): enables, IEA

Identifier: GO:0106432
Synonyms: queuosine nucleoside glycosylase; tRNA queuosine nucleoside glycosylase
Parent terms: is a purine nucleosidase activity
